cellobiose glucosidase activity
Arabidopsis thaliana, Gene Ontology annotations

Catalysis of the reaction: D-cellobiose + H2O = 2 D-glucose.

Identifier: GO:0080079
Synonyms: cellobiose glucohydrolase activity; D-cellobiose glucosidase activity
Parent terms: is a beta-glucosidase activity
Aspect: molecular function
Evidence codes: IDA direct assay

Genes annotated directly (2):
- SFR2 (Glycosyl hydrolase superfamily protein): enables, IDA PMID:15258268
- BGLU44 (B-S glucosidase 44): enables, IDA PMID:15604686
